oxidoreductase activity, acting on paired donors, with incorporation or reduction of molecular oxygen, reduced ascorbate as one donor, and incorporation of one atom of oxygen
Gallus gallus, Gene Ontology annotations

Catalysis of an oxidation-reduction (redox) reaction in which hydrogen or electrons are transferred from reduced ascorbate and one other donor, and one atom of oxygen is incorporated into one donor.

Identifier: GO:0016715
Parent terms: is a monooxygenase activity; is a oxidoreductase activity, acting on paired donors, with incorporation or reduction of molecular oxygen
Child terms with annotated genes: dopamine beta-monooxygenase activity (2); peptidylglycine monooxygenase activity (1)
Aspect: molecular function
Evidence codes: IBA biological aspect of ancestor; IEA electronic annotation

Genes annotated directly (3):
- DBH (dopamine beta-hydroxylase): enables, IEA
- PAM (peptidylglycine alpha-amidating monooxygenase): enables, IEA
- MOXD1 (monooxygenase DBH like 1): enables, IEA; IBA
